Organism: Caenorhabditis elegans
Source: Alliance of Genome Resources disease annotations
Evidence codes: IEA electronic annotation

Associated genes (3):
- daf-12 (Nuclear hormone receptor HR3;Nuclear hormone receptor family member daf-12): marker via orthology, IEA based on VDR (Hsa)
- fer-1 (C2 domain-containing protein;Sperm vesicle fusion protein fer-1): implicated via orthology, IEA based on DYSF (Hsa), Dysf (Mmu)
- nhr-48 (Nuclear hormone receptor family member nhr-48;Nuclear receptor domain-containing protein): marker via orthology, IEA based on VDR (Hsa)

Disease: autosomal recessive limb-girdle muscular dystrophy type 2B
An autosomal recessive limb-girdle muscular dystrophy that has material basis in homozygous or compound heterozygous mutation in the gene encoding the skeletal muscle protein dysferlin (DYSF) on chromosome 2p13.
Identifier: DOID:0110276
Synonyms: LGMD2B; LGMD3; limb-girdle muscular dystrophy due to dysferlin deficiency; LIMB-GIRDLE MUSCULAR DYSTROPHY, TYPE 2B; Muscular dystrophy, limb-girdle, type 3
Parent terms: is a autosomal recessive limb-girdle muscular dystrophy
